Organism: Homo sapiens
Source: Enrichr library Virus-Host PPI P-HIPSTer 2020
Set type: human proteins that interact, or are predicted to interact, with a virus or viral protein
Resource: http://phipster.org/

Genes (49):
- ACTN1 (actinin alpha 1)
- APP (amyloid beta precursor protein)
- ATM (ATM serine/threonine kinase)
- BAG3 (BAG cochaperone 3)
- BRCA1 (BRCA1 DNA repair associated)
- CDK2 (cyclin dependent kinase 2)
- CHRFAM7A (CHRNA7 (exons 5-10) and FAM7A (exons A-E) fusion)
- CHRNA1 (cholinergic receptor nicotinic alpha 1 subunit)
- CHRNA10 (cholinergic receptor nicotinic alpha 10 subunit)
- CHRNA3 (cholinergic receptor nicotinic alpha 3 subunit)
- CHRNA7 (cholinergic receptor nicotinic alpha 7 subunit)
- CHRNA9 (cholinergic receptor nicotinic alpha 9 subunit)
- CHRNB2 (cholinergic receptor nicotinic beta 2 subunit)
- CSNK2A1 (casein kinase 2 alpha 1)
- CTLA4 (cytotoxic T-lymphocyte associated protein 4)
- CTNNB1 (catenin beta 1)
- CUL1 (cullin 1)
- DDX3X (DEAD-box helicase 3 X-linked)
- DHX9 (DExH-box helicase 9)
- ELAVL1 (ELAV like RNA binding protein 1)
- EP300 (EP300 lysine acetyltransferase)
- ESR1 (estrogen receptor 1)
- FN1 (fibronectin 1)
- GABRB2 (gamma-aminobutyric acid type A receptor subunit beta2)
- GRB2 (growth factor receptor bound protein 2)
- GSK3B (glycogen synthase kinase 3 beta)
- H4C1 (H4 clustered histone 1)
- HSP90AA1 (heat shock protein 90 alpha family class A member 1)
- HTR3A (5-hydroxytryptamine receptor 3A)
- ITGA4 (integrin subunit alpha 4)
- NPM1 (nucleophosmin 1)
- PAICS (phosphoribosylaminoimidazole carboxylase and phosphoribosylaminoimidazolesuccinocarboxamide synthase)
- PHKG2 (phosphorylase kinase catalytic subunit gamma 2)
- RAD23B (RAD23 nucleotide excision repair protein B)
- SRPK2 (SRSF protein kinase 2)
- STAT1 (signal transducer and activator of transcription 1)
- STAT3 (signal transducer and activator of transcription 3)
- SUMO2 (small ubiquitin like modifier 2)
- TERF1 (telomeric repeat binding factor 1)
- TERF2 (telomeric repeat binding factor 2)
- TP53 (tumor protein p53)
- TRGV3 (T cell receptor gamma variable 3)
- UBC (ubiquitin C)
- UBD (ubiquitin like modifier D)
- VCAM1 (vascular cell adhesion molecule 1)
- VHL (von Hippel-Lindau tumor suppressor)
- YWHAG (tyrosine 3-monooxygenase/tryptophan 5-monooxygenase activation protein gamma)
- YWHAQ (tyrosine 3-monooxygenase/tryptophan 5-monooxygenase activation protein theta)
- YWHAZ (tyrosine 3-monooxygenase/tryptophan 5-monooxygenase activation protein zeta)

Gene list: Hepatitis C virus subtype 4m full_polyprotein 1..3006
